IM95 STOMACH
Homo sapiens, Enrichr library Cancer Cell Line Encyclopedia

Set type: genes highly expressed in a cancer cell line relative to other lines
Resource: https://portals.broadinstitute.org/ccle/home

Genes (223):
ABHD12B, ABLIM2, ACE, ACE2, ACRBP, ACSM3, ADGRE2, AGR3, AHCYL2, AK7, AKR1C4, AKR7A3, ALDH1L1, ALOX12B, ALOX15B, AMN, ANKRD34C, ANKS4B, ANO7, ANXA13, ASB4, ATP10B, ATP6V0A4, ATP9B, AXDND1,
B3GALT5, B3GAT1-DT, BAAT, BAHCC1, BCL2L14, BCL6B, BTBD16, BTNL8, C1orf210, C2CD4A, C4orf36, C5orf58, C7orf33, C8G, C9orf152, CALML4, CAPN12, CARNMT1, CATSPERZ, CCK, CD68, CDH17, CDNF, CEACAM7, CES2,
CFAP47, CLCN1, CLDN18, CLRN3, CPS1, CRYL1, CT83, CTSE, CYP1A2, CYP2C18, CYP2C19, CYP2C9, DDIT4L, DDX53, DMRTB1, DQX1, EFNA2, EFNA3, EMX1, EPS8L3, ERN2, FABP1, FABP6, FAM3D, FAM81A,
FOXH1, FTHL17, FUT3, FUT6, GAGE1, GATA4, GATA5, GGT6, GIPC2, GLS2, GLTPD2, GPA33, GPRIN3, GSKIP, GUCY2C, HEPH, HFE, HGF, HNF4A, HNF4G, HOXA13, HOXC11, HSD17B2, HYAL1, IHH,
ITPKA, IYD, KCNE3, KLHL35, LDHD, LGALS2, LGALS4, LINC00615, LINC03040, LOC100287896, LOC100289255, LOC100505644, LOC100505727, LOC100505851, LOC100506082, LOC100506125, LOC100506271, LOC100506480, LOC100506816, LOC100507642, LOC100652843, LOC113230, LOC116437, LOC283867, LOC284837,
LOC388942, LOC643783, LOC731779, LRATD1, LRRC66, LRRC73, M1, MAGEA1, MAGEB2, MAGEC2, MAGIX, MAOB, METTL27, MIB2, MIOX, MMP28, MOGAT2, MST1, MT1G, MTNR1A, MUC13, MUC17, MUC2, MYO1A, MYRFL,
NAT2, NAT8B, NHERF4, NKAIN3, NLRP4, NOS1AP, NOS3, NOTCH4, NOXO1, NPC1L1, NPY1R, NPY5R, NR1I2, NXF3, OR7C1, PAGE1, PCK1, PCSK9, PDK4, PF4, PF4V1, PFKFB2, PIGR, PIPOX, PIWIL1,
PLA2G3, POMC, PPDPFL, PPP1R1B, PPP1R36, PPP4R3C, PRRT1, REC114, REG4, RSPH1, RYR2, SACS-AS1, SEMA4G, SERPINA4, SFI1, SFTA2, SLC10A2, SLC28A2, SLC39A5, SLC44A4, SLC4A4, SLC6A14, SPATA18, SPINK13, SPINK4,
SPINK7, SPTBN5, SRC, SREBF1, SSX1, SULT1C2, SVOP, TACR2, TCAM1P, TKFC, TLX1, TM4SF4, TMEM213, TNFRSF11A, TNRC18, TTLL6, TTLL9, TUBAL3, UBXN10, VSIG2, WSCD2, ZMYND12, ZNF503-AS1
